Lung Neoplasms (part 1 of 2)
Homo sapiens, Harmonizome dataset CTD Gene-Disease Associations

Link: http://ctdbase.org/detail.go?type=disease&acc=MESH:D008175
Set type: disease
Association: gene-disease associations by manual literature curation
Measurement: association by literature curation

Genes (5627):
DLEC1, MCL1, PCNA, IL24, HES1, EAF2, NOTCH2, NOTCH3, EHMT2, IGBP1, NFYA, ERCC6, SMARCC1, TYMS, TP63, CHRNA5, CHRNA7, CHRNA3, FOXM1, CYP24A1, COL6A1, FOS, IL1B, IL10, MAPK3,
MAPK1, CCL18, STAT5A, VHL, APOC3, BECN1, CDH13, BCL2L1, KRAS, UGT2B17, EMX2, RARB, CYP1A2, CYP2A6, PTGIS, DNAI7, DAPK1, TNF, STK11, MIR34B, IKBKG, SELENOP, XPC, APC, NPPA,
PYCARD, APOE, ACE, MET, PPP2R1B, HMOX1, RIOX2, ACSM1, MAPK14, ACTB, MMP1, JUN, NOS2, FHIT, CLPTM1L, GSTP1, IFNG, BRAF, MMP10, HRAS, EFEMP1, WNT5A, SELENBP1, APOA1, PRDX6,
TSHR, MAP3K8, TP53, FGF9, RAMP2, MPP1, CHRNB4, MAP2K7, LNCR1, PTGS2, RASSF1, MPO, CDKN1C, CDKN1B, CDKN1A, BRCA2, TFRC, MTHFR, DAB2IP, CRP, SPP1, TGFBR2, SFTPD, SFTPB, LNCR3,
LNCR4, CYP1B1, FGFR2, FGFR1, BIRC5, TGFB1, CTNNB1, MIR31, RAF1, DPYD, TYRP1, EPHX1, DDR1, OGG1, CCN2, GJB1, WT1, GSTM1, ANKRD18A, AZGP1, TERT, CASP8, AKT1, PON1, DNASE1L3,
CYP2E1, ADA, JUNB, ROBO1, EGFR, JAG1, SOX2, PTMA, GJA1, SLCO1B3, SLC67A1, CES1, ERBB2, ERBB3, PTEN, EEF2, IRF1, PRKN, CCNG1, PIK3CA, GAST, GRB7, CXCL14, IL2, TLR4,
RUNX3, ESR1, A2M, CDKN2A, ID3, CHEK2, GSTT1, GPX1, MYC, GATA6, CCND1, TEP1, SERPINA1, DOK2, DOK3, DOK1, GC, TTR, LMNTD1, CEACAM1, HEY1, SPRY2, GPX3, BAX, BCL2,
CASP3, IL6, CAT, RELA, NQO1, NFKBIA, CYP1A1, VEGFA, MMP9, CASP9, SOD2, CCNB1, EGR1, CXCL8, RB1, FAS, CCL2, NFKB1, PARP1, GCLC, DDIT3, MAPK8, SOD1, CSF2, STAT3,
GADD45A, CEBPB, ATF3, GSR, MKI67, IL4, TNFSF10, HSPB1, CDK1, CD44, PPARG, MGMT, FN1, CXCL1, NFE2L2, COL1A1, ALB, DUSP1, TIMP1, MDM2, IL1A, IGF1, HIF1A, ABCB1, CXCL2,
SERPINE1, PLAU, ICAM1, HSPA1A, CDH1, CCNA2, GDF15, STAT1, CDK4, CYCS, F3, H2AX, MMP2, FGF2, MAP2K1, CCNE1, AHR, BIRC3, IER3, VCAM1, LGALS3, FOSL1, IGFBP3, HSPA5, NOS3,
TOP2A, GPX2, CXCL10, E2F1, BTG2, TNFRSF10B, PTGS1, ID2, FASN, GSTA4, GSK3B, LCN2, BRCA1, CCL3, G6PD, CEBPA, SQSTM1, ABCC1, CTSB, KLF4, CCL5, HSPA8, CAV1, GCLM, IGF1R,
ODC1, RAD51, APP, NR4A1, CLU, S100A9, EDN1, COL1A2, GSTA1, GSTA2, XRCC1, SCD, AREG, SRC, RGS2, SGK1, DNMT1, IL12B, S100A8, CXCR4, ANXA1, ABCG2, SLC2A1, CDC20, MT2A,
HMGCS1, INSIG1, POR, XIAP, BAD, CYP3A4, CDK2, ACTA2, ANGPTL4, SRXN1, CCNB2, FASLG, CCNG2, AURKA, APAF1, BBC3, SP1, EDNRB, BDNF, BAK1, BCL6, HBEGF, ABCC2, CREB1, ALDH1A1,
ABCC3, PMAIP1, CD14, G0S2, NUPR1, CRYAB, MAPK9, IKBKB, RRM2, IRS1, SERPINB2, TRIB3, SREBF1, SMAD3, TNC, PRKCD, KRT18, ADM, PLAT, ATM, TGFA, CCL20, BIRC2, EGF, ALDH3A1,
MMP3, TNFAIP3, MT1A, CASP6, KRT8, CCND2, PPARA, UBE2C, CXCL12, TXNRD1, LEP, GSTM3, IL18, CASP1, IL1R2, UGT1A6, GSTM2, BID, SOCS3, CASP2, GADD45B, VIM, CASP7, SLC7A11, SLC16A1,
CFLAR, CTH, HGF, MSMO1, GAPDH, COL3A1, PRC1, KLF6, PRKCA, HSPE1, AR, PTTG1, MMP14, TH, FABP4, HSPA9, HPRT1, ARG1, RPS6KB1, TNFSF9, LDHA, PECAM1, MTOR, CD36, NR3C1,
TIMP3, FYN, PDK4, PPP1R15A, STAR, TNFRSF1A, HSPA1B, SPARC, CXCL5, TF, ANXA5, UGT1A1, PHLDA1, FSHB, LPL, CKS2, IGFBP2, TGM2, FABP1, PHLDA2, S100A4, NEDD9, HDAC1, MMP13, PCK1,
TK1, HSD11B1, KDR, HSP90AA1, PLA2G4A, CX3CL1, VCAN, STMN1, IGFBP1, CP, EMP1, AKAP12, KRT19, LGALS1, TAP1, RND3, TGFB2, APEX1, F2, XDH, CD59, IL11, TIMP2, GBP2, INHBA,
BCL2L11, PRDX1, KEAP1, PLK2, THBD, ACSL1, NR1I2, CASP4, IFIT1, XBP1, PPARGC1A, ABCA1, BNIP3, TXNIP, BUB1, MGST1, MSH2, CDC6, ATF4, DCN, CYP3A5, GSTA3, SLC2A4, BNIP3L, ATP1B1,
ANXA2, THBS1, RRM2B, CCL7, HMGCR, NGF, IFITM1, SLC40A1, GSS, SLC11A2, PTHLH, LHB, CH25H, LBP, ANXA3, DUSP5, SERPINE2, TGFB3, HSPD1, DKK1, IL33R, TSC22D1, ID1, SLC2A3, CCN1,
CENPE, PLAUR, HSPH1, NFIL3, PDIA3, LITAF, RRAD, CCND3, IL7, BTG1, HMGB2, GSN, CHEK1, FOXO1, AFP, GFAP, TNFRSF1B, PTP4A1, CDCA3, IL1RN, DHFR, PDGFRA, RARA, PTK2, SLC3A2,
NOX4, CITED2, FST, ME1, FMO5, LOX, CENPF, DLC1, EIF4EBP1, STC2, S100P, UCP2, CREBBP, PPARD, VLDLR, TLR2, GOT1, RXRA, PIK3R1, RPS6, PLK1, SIRT1, EP300, TNFRSF12A, ENO1,
BCL3, IGFBP6, KIF23, ISG15, XRCC3, IGFBP7, GCNT2, CALR, IL12A, LDHB, CFD, AQP3, ENPP2, SESN1, IL13, NUSAP1, VWF, ERCC1, MARCKS, FDFT1, SPAG5, EREG, CXCL3, C3, IL1R1,
BIK, AGT, EPHX2, ARNT, IFRD1, ARG2, HSP90B1, DDIT4, IGFBP5, MIF, ETS2, PLCB1, ADRB2, XRCC6, H3-4, RSAD2, KLF5, CAPN2, GEM, LDLR, CDKN3, HAMP, AKR1B1, PROM1, ZMAT3,
PDGFB, IGF2, MAFF, FLT1, TYMP, PIR, RUNX1, HMGCS2, CDC25C, SFN, OAT, PRKCB, TPM1, RGS4, PHGDH, PER2, DNMT3A, TSC22D3, NFKB2, MCM4, NCF2, CSF1, SLC2A2, PF4, GPAM,
PDK1, BAG3, PSAT1, PRDX2, PROCR, GADD45G, ITPR1, RELB, DNAJB4, MAP3K5, WEE1, MCM5, CFB, ASS1, CCL4, SFRP2, POLB, DUSP6, SULT1A1, IL5, SNCA, FDPS, FTH1, BUB1B, GGT1,
CDKN2B, CDK6, MMP7, SPHK1, CCL11, ZFP36, MAP1LC3B, HSP90AB1, NEK2, DUSP4, PDGFRB, ALDH2, NDC80, CYP2C9, AKT2, CEBPD, CYP26A1, GBP1, TAC1, MBP, CYB5A, CKS1B, CD68, GHR, CDC25B,
MTHFD2, FOSL2, HSPA2, DUSP10, AQP1, ASPM, ATP8B1, GSTA5, S100A6, FKBP5, MFGE8, GPT, IRS2, GATA3, SMAD2, ESR2, H1-2, BMP2, BHLHE40, CCR2, EIF5, SELL, CLDN1, CLDN7, PLIN2,
PBK, ECE1, MUC1, MAOA, HSPA4, ALDOA, PMP22, NDRG1, EGR2, GRB10, P4HA1, CYBB, MAP2K6, MT3, EFNA1, EIF2A, NCF1, PTGR1, DNAJB9, PHLDA3, PRNP, SLC7A5, NFKBIE, CCNC, NRP1,
FGA, NAMPT, CENPA, MCM6, CCR7, AKR1C1, CES2, S100A10, PRKCZ, SORBS1, GPC1, DDB2, ACADM, AKR1B10, TXN, PCK2, COL5A2, NOTCH1, GPX4, NKD2, CHI3L1, MAP3K6, RPS27L, NFKBIB, ADAMTS1,
KIF20A, INSR, CBR1, PSRC1, MX1, ITGAM, CSF3, NDRG2, DNAJC3, SLC1A5, IDI1, MAPT, DNAJB1, C1S, UNG, LPAR1, PTPRC, ITGB2, HSF1, PTX3, TPM3, CD40, TAGLN, CCNE2, CNN1,
DIABLO, GLUL, GPNMB, ETS1, EPAS1, TGFBI, CTSL, RAMP1, FCHSD2, SLC29A1, TFPI2, ADIPOQ, COL4A1, NRN1, CYP19A1, SLC1A2, HNRNPA1, PERP, SAA3P, SESN2, CYP11A1, HBB, ALPL, SQLE, MAP2K3,
KLF10, CTSD, FANCC, SELE, TFAP2A, ATF2, FCGR2A, CCNF, FCGR2B, ERRFI1, MMP12, ARRDC3, LTB, TJP1, CCL17, ANKRD1, MELK, UBC, NEFM, SOX4, PDCD4, UCHL1, LTF, NR1H3, MR1,
PLOD2, SOCS1, LGALS3BP, ACKR3, PLK4, SELP, GLIPR1, ATF5, LMNA, FBXO32, ANXA4, UGCG, ASNS, CXCL9, CD86, YWHAE, DAB2, DBP, DNAJA1, FABP5, SHC1, NME1, ARHGDIB, LMCD1, CPS1,
IL15, EGLN3, LEF1, TTK, DLK1, ABCC4, PLA2G2A, AURKB, BLVRB, ACTG2, ANLN, UGT1A9, ACHE, F2R, HMGB1, RAD54L, RUNX2, TUBA1A, VEGFC, CD9, GSTM4, KRT7, GCK, IGFBP4, GSTM5,
NPY, ALOX5, CASP12, POU5F1, RRAS, PTCH1, PSMB4, SERPINA3, CIDEA, ABCD3, OSMR, ANGPT1, SKP2, PLPP3, TNFRSF11B, RACGAP1, SOD3, TGM1, CD69, CEP55, BGN, RAD51AP1, ATP5F1A, CSTB, PER1,
SULT2A1, FOXO3, LIF, NR1I3, CYBA, MAP2K4, SLC6A8, DHRS3, ORM1, NFE2L1, TRIP13, CYP7A1, AIFM1, EEF1A1, MAD2L1, COL18A1, RBP1, FGF7, LTA, FKBP4, ACOX2, IHH, ANXA6, APOB, DLGAP5,
MXD1, RFC3, ECH1, FANCG, PDGFA, CDKN2D, CD74, MSH6, EXOC4, MAP2K2, KIF20B, NPM1, CTSS, RRM1, HMOX2, CHAC1, HNRNPA2B1, GSTK1, JUND, LGALS8, TMT1A, DPP4, CCR5, CTSH, TNFAIP2,
MDK, SERPINB8, CDCA8, S100A11, IFI6, FABP3, FBP1, KIF2C, GAL, NET1, E2F3, ST3GAL5, LIG1, CAPG, ELF3, CDH2, SMAD7, TRIB1, WWOX, CPT1A, FGF1, ATP2A2, PXDN, CD83, RAD50,
HERPUD1, RHOB, FGG, DHCR24, FHL2, ECT2, TNFSF11, NRG1, BGLAP, SLC22A5, BASP1, PLA1A, CDA, PRKCE, EGR3, ALAS1, CIRBP, SDC2, ACLY, MME, MT1X, ADORA2B, SERINC3, COL4A2, OAS1,
ACAA2, GJB2, DNMT3B, SULF2, KRT5, ABTB3, RGS16, RORA, CDC25A, SLC20A1, ALAD, H19, NIBAN1, RBPMS, SRGN, TFDP2, NTRK2, HMGA2, GNAI2, PLA2G7, IRF7, RPSA, ACSL3, RAC1, TP73,
ACO1, INSIG2, E2F8, JAK2, ECM1, CLCA1, CALM1, SAT1, ACACA, SLCO2A1, KLF2, SFPQ, HSD17B7, TEK, GRN, IL6ST, SLC30A1, IDH1, G6PC1, OCLN, VAV3, MAP4, TRIB2, RSRP1, HDAC2,
LOXL2, LY6E, KCNK5, KRT17, ZFP36L1, CD47, FMO3, KIF11, MCM2, RGCC, MGST2, NEDD4L, HOMER1, MIR21, CYP2S1, LAMA5, TKT, ACTG1, CST3, PKIB, HSPA1L, PML, PCF11, COTL1, CCPG1,
PRKCH, CD24, CALD1, IFIT2, TUBB, ATP5F1B, PTGES, XRCC5, RBL1, PIM1, LIPC, KRT1, TUBA4A, RIPK2, CA12, GLI1, TPI1, TNFAIP6, NFIB, GRIN2B, INS, BTG3, FDXR, CXCL11, GCH1,
FADS1, ASGR1, FAM107A, NR1D2, KRT10, UBD, PKM, IFNB1, HK2, ITGB4, FHL1, REL, ECI1, CYP2D6, ITGB1, KLK3, CD37, TPP1, VDR, EPO, NINJ1, IER2, CISH, OLR1, CD55,
HAL, BMP4, CTHRC1, QSOX1, TM4SF1, APLP2, EHHADH, WNT4, MUC5AC, MT1E, NUF2, TRAF1, POLA1, PGF, CALCA, MYO6, TRIM22, NR4A3, SDC1, HELLS, AGR2, KIF22, ERCC2, DFFA, CES3,
CHUK, CREM, BCL2A1, MBD1, PPP3CA, KIT, PLTP, CYP26B1, CPE, ELN, TSC2, ARL6IP5, NFKBIZ, NRIP1, TGFBR1, INHBE, SLC7A8, DUSP14, AHRR, ACADVL, SERPINF1, ATR, AVPR1A, TP53I3, GPAT3,
LXN, SPON1, RAC2, HP, GSTO1, P4HB, VASN, B2M, LILRB4, FGFR4, IL7R, CDC42, GUSB, SLC38A2, SNAI1, CAVIN2, KRT15, DTYMK, BDH1, FANCD2, PRKAA1, MYD88, CDKN2C, ITGA2, TPX2,
NOL3, HPGD, TBK1, ZMYND8, PSMD1, SPON2, IVL, PDLIM7, PIGA, GAS1, THRA, H4C3, DKK3, CSF2RB, KCNK1, DIO2, H4C16, EIF2AK3, PCOLCE, PRKDC, HMMR, TCF4, SLC1A3, IFNGR1, SCARB1,
ELK1, ERP29, TNFRSF9, MYBL2, SLPI, PGK1, VIPR1, CLEC2D, ACO2, STIP1, ABCC6, CIDEC, TNFAIP8, RPS6KA1, IER5, SORT1, FMO2, GPD2, XPA, LIFR, COMT, S100A3, PRLR, PPBP, TIPARP,
NTS, CYP7B1, CAMK2G, FAM13A, CSF1R, MCM10, PLSCR1, SOX17, FOXF2, TNFRSF10A, MAP3K1, PGD, FSCN1, UGT1A4, E2F7, TGFBR3, CD4, MAT1A, SPC25, TNFRSF21, APOC1, TCF19, SOX9, TJP3, TRA2A,
CCN4, ENC1, TAT, HSD17B2, DSC2, FOXP1, IL13RA1, NPR3, TNS1, TOB1, SLC16A6, COQ8A, LPIN1, PLCG1, ABCC5, CBS, CALCRL, TP53INP1, MCF2L, CXCL16, BMI1, MAPK7, SRPK2, CYP17A1, HNF4A,
CKB, PDE4B, PSMB3, CKAP2, TRADD, EEF1G, ISG20, LY96, DLG1, IFI27, GPT2, F7, EDA2R, ELOVL6, ROCK1, EPHA2, ERCC4, SMAD1, SRSF1, EZR, CPD, STARD4, PTPRE, ATG7, MEF2C,
CKM, SLC2A5, TGIF1, CDCA7, H2BC21, IRAK2, DUSP2, MIS18BP1, SPRR2A, FMOD, MCAM, CRABP2, BAG1, PSMA4, NRAS, SLC27A2, MCM7, CD40LG, CLDN4, CYP2B6, EDNRA, ACTN1, DMBT1, MMP8, TOP2B,
KITLG, XAF1, IFNA1, MYLK, NOS1, PROS1, NREP, GLS, CAMK2B, NCAPG, PTGER2, MCM3, JCHAIN, ITGAX, COX5B, TRIM2, EMP3, FZD2, ATRX, KPNA2, MAF, ADAMTS5, ADAM17, POSTN, ADD3,
VDAC1, FBN1, CTSK, MVD, SCNN1A, CD38, CELF2, BMAL1, COL5A1, SLC39A14, ADH1A, SLC25A4, HTRA1, FOXN3, EOMES, PLCG2, DNAJB2, LTBP2, SLC22A1, DLX2, IL4R, SFTPA1, GLRX, PAH, HIPK2,
AXL, NAP1L1, NFAT5, CGA, ID4, SIRPA, CD8A, FOXQ1, PTN, PLD1, AQP9, ABCB11, CD52, PFKFB4, CX3CR1, PTPRG, WNT2, CCAR1, MALT1, TCF7, TNFSF13, RELN, ACTC1, ALAS2, GRIA3,
COL11A1, NCAM1, KIF1B, GMNN, TFPI, FMO1, EPOR, EPCAM, HSPB8, PTGDS, DGAT2, BAMBI, MED1, NOCT, FADD, HSD3B1, TXN2, APOD, MAPK10, ALDH1A3, DES, P2RX4, EFHD1, PRKD3, PDCD5,
MSLN, ARRB1, SLC19A2, TJP2, PPP1CB, PELI1, USP18, SLC4A4, TMSB4X, SLC27A1, OXTR, CROT, SIK1, TUBB2B, IRX3, HSD11B2, MAP2, LMNB1, GRIA1, LYN, RTN4, NR4A2, FAM171A1, AIF1, RACK1,
FUS, ASPH, CSRP2, ANGPT2, E2F2, NFATC3, ENO3, POLE2, KLHL24, KLF9, ATP1A1, THRSP, ARHGAP5, LY6D, HLA-DMB, FPR1, RXRG, OGT, CCL22, CCN5, H1-0, NEFL, HDAC4, FZD1, DGAT1,
GPD1, TRAF4, STK17B, ARF1, RANBP1, NAT2, TFF1, UGDH, FADS2, ITGA4, NQO2, USP2, UPP1, FGF21, ATP2B1, AKR1C2, XRCC4, CD80, IFI44, FUT8, EIF3A, SP3, DICER1, TMPO, ATF6,
CPT1B, TM6SF1, AMHR2, LRR1, CDO1, LAMC2, ORM2, AKR7A3, SFRP1, NR2F1, SHCBP1, RBBP4, ACSL5, SLC2A14, ABCG1, GAS6, PLG, GH1, CFTR, LEPR, CCL19, STEAP4, CADM1, KIF4A, H2BC5,
FEN1, SDHA, GDNF, POMC, PTK2B, CDCA2, GUCY1B1, P2RX7, SRM, TMEM97, PIK3CD, ERC2, TRAF3IP2, SCAPER, ZEB1, NR1D1, GSTT2, SOCS2, PRKAR2B, CACNA2D1, ERBB4, SLCO4A1, MGP, NAT1, SNAI2,
KYNU, GRIA2, NT5E, CAPN1, RGS1, NCOA2, PLLP, ALOX5AP, BMP2K, GFI1, FABP6, LCAT, TRAF3, MACF1, NEXN, PAK3, MICB, CSGALNACT1, SMOX, MALAT1, EFNB2, MLH1, SAA1, NID1, KAT2B,
RPLP0, ACOT1, BCL10, CCNL1, NECTIN3, NEK6, TMSB10, ACADL, LCK, HAS2, PSMC5, BACE1, MAP3K14, ACAT2, PON2, KLK6, PATJ, MLPH, HSD17B4, JAK1, GAP43, IL1RAP, SLC12A2, SCD5, STAT6,
IL33, MVP, NFIX, ENO2, KRT6A, SKIC8, KCTD12, HILPDA, TANK, DNAJA4, IFITM2, RPL22, CA2, BOK, SLC23A2, NBN, WFDC2, SHMT1, GRPEL1, CHORDC1, ILK, PPM1D, STAT2, MYH7, GPRC5B,
NDUFV1, SRD5A1, MYL9, PSMD12, DCXR, RHOC, LAMC1, GBE1, EIF4A2, GLA, FAH, SORL1, BLM, PLEKHF1, TSLP, SLC38A4, CD151, TOPBP1, BMP6, FOSB, CEP68, TMTC2, RGS17, HSPB7, RBM5,
MN1, SERPINB5, DST, ERCC5, GFRA1, ALDH3A2, AK4, AMPD3, SMAD4, OSGIN1, UGT2B7, PRL, SH3KBP1, COX6A2, BSCL2, MAPK12, TFAM, PFKFB3, NUDT7, CD274, GAS7, ELOVL3, ABCB4, ATP7A, ECHS1,
ACOT2, RNASE4, COL6A3, PSMB2, MB, TPD52L1, CDCA5, BCL2L2, AS3MT, PEX11A, VCP, TPD52, SLC1A1, NID2, TMEM37, NRCAM, CST6, GRINA, SULF1, SCGB1A1, FLNC, DAXX, HEPH, RPS6KA2, SDCBP,
UGP2, PTPRO, ARHGAP10, COMMD3, GBP3, TUBB6, RCAN1, HSPA6, LYZ, OLFML3, PSMC2, ZBTB16, CYB5R3, EVI2A, FRZB, MMD, SET, STX3, HPCAL1, KLF15, SERTAD1, VAT1, SEMA3C, MEIS2, ABCB6,
ROR1, JAM2, SMTN, BMP5, FOXJ1, SHISA2, TENT5C, NR0B2, AK2, BACH1, P2RY2, ARTN, ARHGAP19, CYP8B1, ALDOC, CYP3A7, IRAG2, IL2RA, LAMP3, CTTN, PLAAT3, FBLN2, HSDL2, MYO5A, MTUS1,
NFATC1, TRAF2, NTRK1, ITGAV, HSPA4L, EZH2, ALCAM, HADHA, COL14A1, ABTB2, CPM, COL5A3, UROD, GPI, DEPDC1B, NDUFS8, DAD1, BHMT, MT1G, ASF1B, TLR3, CXCR2, MAFB, VCL, PSMB6,
UNC5B, GSDME, SDS, BIN1, RHOU, FIGNL1, RPL10, GZMA, BEX1, S100A14, MIR150, WNT9A, PKNOX2, DCBLD2, RAB3B, LSS, UGT1A8, DCLK1, DEPP1, FBLN1, SLC16A3, ITGA3, FANCI, NASP, AGRN,
SLC7A7, SPRR1A, HBA1, PTPRK, CYP2F1, ST3GAL1, DHCR7, CCNA1, ZWINT, IL6R, SERPINH1, HADH, IGF2R, ITGB5, CLK1, TFDP1, TNFRSF19, PITPNC1, MAP3K12, GALK1, MYO1E, TENT5A, SLC13A5, CUX2, TPH1,
SRSF7, EMILIN2, UGT1A7, CEACAM5, NPC1, KRT14, MAP4K4, DBF4, CMBL, ALOX12, RBBP6, TBL1XR1, POU2F1, MASP1, NFIC, S100B, RBL2, PEBP1, SLC6A9, APCS, MAL, ZNF552, ITGA6, ZFAND2A, PRDX3,
AOX1, DCT, SLC5A3, ANK3, CSNK2A2, HAO2, ADCY6, PARD3, PDE2A, PIAS1, ANK2, CENPI, DYNC1H1, MLLT11, TINF2, ADH4, BDKRB1, MIR22HG, HERC5, SLC39A11, TINAGL1, GNMT, ACP5, GATA4, F5,
RET, STOM, HNMT, RFC5, ANKRD37, FLNB, ATF1, IDE, MAPKAPK2, CSNK2A1, SLC39A8, SST, F10, RGN, TRIM24, SULT1C2, ANKRD10, GPR137B, HINT1, GAMT, IL23A, PLK3, CA3, SLC6A6, INHBB,
MECP2, CFL1, MYB, PROC, GAS2L3, SMYD3, FAF1, TAOK3, PKMYT1, DVL1, COPE, MRAS, DLL1, HHIP, FXYD3, MYL1, PIGR, CLTC, IRF3, ITPR2, ARAF, CPT2, PSEN1, SYNCRIP, SLC22A4,
TACC3, LIPE, PPP2CA, RGS3, AMACR, MRC1, IL2RB, EIF4G1, BSG, PDLIM1, KPNB1, PCSK2, DIAPH3, RFC1, CASP8AP2, EPSTI1, RGL1, DOCK4, PACSIN2, PHF11, S1PR1, FOXF1, SNAPC1, POLR3B, MICA,
HACD4, ITGA1, N4BP2L1, UBE2L3, PLXNA2, GMFB, ESM1, PRKCI, BST2, COX5A, PFKL, CAST, CYP2C8, NPPB, F2RL1, THY1, PAX6, UHRF1, RASL11B, SLC4A2, PRKD1, SPTLC2, ARRDC2, CYLD, CRYL1,
FAM107B, ESCO2, TNFRSF11A, PCSK5, NCAPG2, EIF4A1, PBLD, DOCK9, SAMHD1, NFE2, FARS2, LGALS9, RFTN1, COL4A6, PHLDB1, MKLN1, PSMB5, ACACB, RPL6, SORD, BCAT1, RASD1, PTGER4, RFC4, TDO2,
FOXA1, LAMA3, KCNMA1, HMGA1, EEF1A2, PDGFC, TNFSF4, RABGAP1L, SPRY4, PKP2, NTRK3, PPM1B, F11R, EIF4E, ADORA2A, CSPG4, REV1, EPS15, CNN2, DNAJC9, ITGB6, ADCYAP1, SRSF2, ESPL1, GINS2,
SMC2, APOA4, NKAIN1, DAPK3, FZD4, TCF3, UBE2B, SLCO3A1, PNPLA3, APOBEC3C, TYROBP, ABL1, TNFRSF10D, CD109, LMO2, SEPTIN6, H2AC18, SERTAD4, NAV1, IFIT3, GLO1, PPL, GAD2, SYNPO, OSM,
ZMIZ1, GABPB1, NPTX1, PLXNB2, EML2, TIMM23, COL2A1, VNN1, ADCY7, RECK, DFFB, ATP5IF1, ABHD2, LRRFIP1, FXYD5, ACAT1, LTBP1, NCAPD2, IQGAP2, ACSL4, AKR1C3, TST, NCAPH, RBM3, IDH3A,
IL17A, PLD3, APBB2, KLF7, LAD1, FGF12, PMS2, GALNT3, PALS2, CRYAA, COL15A1, ANKRD11, PCDH1, CD163, HLCS, REG3G, FGFBP1, DUSP3, FBP2, HDAC3, CBLB, TCF7L2, RAD23A, CLDN2, CAMK2D,
GTSE1, PSMA1, PSMC4, C5, CANX, CYP4B1, GRIN1, EIF2S1, PGR, SERPINA6, IFIH1, MAPK13, AHCY, ASL, NOLC1, PDZK1, COL8A1, PAICS, GDF10, SOAT1, GPSM2, TFF3, ITGA5, SLC31A1, NES,
ACTA1, CTCF, MATN2, LRIG1, AIFM2, TUBB4B, FILIP1L, NFE2L3, CD70, CAMK2A, CKMT2, GNG4, ARHGEF6, TERF2, NOXO1, RANBP2, KRT80, PENK, SLC22A3, CALB1, SDF2L1, CLIC4, CD63, FBXO5, ALDH7A1,
MYH10, GATA2, H6PD, COL6A2, TGFB1I1, MXI1, RPA2, AGO2, GREM1, GPRC5A, NLRP3, MPG, LRG1, SOX11, RAB14, DDIT4L, BHLHE41, DUSP8, CDC42EP3, NFATC4, MIR34A, SPINT2, FGD4, TIMM17A, DEFB1,
RHOBTB3, NNAT, GOLGA8A, LUC7L2, CYP51A1, AGER, DMD, PSMA2, STC1, FOXA2, HNF1A, HTR3A, CSK, MKNK2, AQP7, HSD17B12, CCL8, SOX18, NDUFS1, HTRA2, LHFPL2, EHF, LIG4, POLK, EXOC6,
MAD1L1, BIRC6, RNF213, PAK6, SSBP2, SMC6, BCL11B, MYCN, DBI, BMP7, CDT1, PPARGC1B, CLMN, MAP7, MAPKAPK3, LIMCH1, ENTPD1, STBD1, ARHGEF2, VEGFB, LGALS7, TUFT1, CPNE8, TRIM63, RAI14,
KNG1, IFI30, PBX1, CLCN3, GNAS, EIF1, ETFB, LAPTM5, PABPC1, SLC22A8, MT-CO2, IFNGR2, GM2A, ADRA1B, MGLL, SLC7A1, ALDH1B1, OGDH, GPER1, TALDO1, TUBB2A, CCDC28B, NLK, SLC22A2, XIST,
ARHGAP24, PILRA, MECOM, TMEM156, H2AC6, PVT1, PHB1, SERPINB1, SLC25A30, DEK, BTF3, DHRS9, PRDM1, ABCA5, RAB20, FETUB, PRICKLE1, KLF12, TPP2, PEA15, OPTN, TG, CAV2, CSAD, PGM1,
SLIT2, HIGD1A, HRK, ETV5, TTC3, DLAT, LIPG, ATP5MC1, SUCLG1, CYP2C19, CFH, PTPN11, GSTZ1, NFIA, SDC4, TUBB3, RND1, UCP3, PDIA4, DCK, NT5DC2, SLC13A3, PCDH7, TRPV1, ANKRD12,
KCNJ8, APLN, LSP1, PLAC8, SLC4A7, ANTXR1, SNCG, POLE, LYPLA1, HMGN2, CTNNAL1, GJA4, RHOBTB1, STIL, IMPACT, GSTO2, SP4, TRIAP1, ZIC1, PLEKHA2, THRB, ADORA1, SLC19A1, GPC6, NLRP12,
EPM2AIP1, GGTA1P, CRH, NR2F2, TNNI3, SERPINA7, RAD51C, CTNNA1, PSMA5, COL12A1, HNRNPH1, ESD, DPYSL2, GDA, MTSS1, PDPK1, CADPS2, TDG, SORBS2, GPC3, KNTC1, HNRNPR, COX6A1, CENPK, CENPU,
NCEH1, LATS2, NUDT4, ARHGEF3, MEX3B, CYP39A1, NGFR, NR5A2, PARK7, MIR17, H2AC11, FGB, TSHB, TMBIM1, GP1BB, SP100, REEP3, RNF145, STAG1, RTP4, HIPK3, SUV39H1, METRNL, YES1, ZCCHC2,
WASL, BST1, ISYNA1, CEL, ENTPD5, WSB1, SFTPC, CNN3, PTAFR, PTPRD, F8, HPSE, UCP1, NCOA1, CEBPG, SCP2, CPEB2, HPGDS, SOS1, RARRES2, ARID5B, MYL2, LBH, ATXN3, MERTK,
TLR1, PROX1, ACOX1, SLC18A3, MUC13, TRIM23, UBASH3B, TCIM, FPR2, CALCB, PRR15, PRKACA, ANG, PFKP, ALDOB, CDH22, ONECUT1, NAV3, GASK1B, PLEKHO1, MPRIP, PTP4A3, ADRA2A, FUBP1, GNA12,
SON, ATP6V1D, AHSG, MAFK, SMC4, ZFP36L2, MX2, SELENOW, CAMK4, EIF2AK2, IVNS1ABP, SULT1B1, ADIPOR2, PPIA, ATP7B, USP6NL, ANKRD13C-DT, WDR19, AKR1A1, RBM38, LIPH, SRPX2, BCAN, MYH1, PPP1R3C,
ANPEP, DECR1, CFI, CDH11, H3-3B, KIF15, ITIH3, SLC37A4, GNAQ, PRMT1, HOXA5, RNASET2, PIK3R2, IL32, KIF14, CIT, TSC22D2, ARHGAP11A, IFNAR2, RIDA, TRIM16, CDH3, TREM2, FA2H, SMOC1,
NEO1, RPL17, SAA2, SLC10A1, DUT, EXO1, SLC7A2, PDE4DIP, SKIL, GULP1, EI24, SNX10, EIF2S2, ATP2A1, LMO7, IRF6, CGREF1, CCR3, BLNK, IQGAP1, CD58, FAM20C, FGF13, GEMIN4, WNT5B,
CREB5, TUSC3, EHD3, UGT1A3, ADAMTS4, MUTYH, COX7A2, TNFRSF14, SASH1, KDM4B, FAIM, SPRY1, USP3, AQP4, C1QB, TP53I11, KANK4, NDUFA9, LRP11, S1PR5, BCLAF1, LAMB3, PKLR, AGTR1, TBX3,
NBL1, PPAT, SLC6A13, SCPEP1, ERCC6L, NABP1, RBM39, TACSTD2, BPIFA1, ARL15, FBXW2, RFXAP, UPK3A, MIR375, GRB2, CDC37, RASA3, NMI, PIDD1, SMAD5, GNA14, NEK4, SCLY, TIMP4, CKAP2L,
EHBP1, SACK1D, SRI, PALM2AKAP2, CLIP4, LAMA1, SEC63, ITGA7, CDC34, PRF1, IREB2, MAPK11, RAPGEF4, PNOC, NR5A1, SLC22A23, SEMA7A, CSPP1, TICAM1, POPDC2, PLS1, LUM, PKN2, RBM17, PRRG4,
RAB3C, LHCGR, NRF1, INKA2, MIR27A, HCP5, QPCT, FXR1, BMPER, PKIA, UBE3A, ELK3, ESPN, DRAM1, FOXC1, SERPINB9, GNE, HNRNPU, GARS1, ALDH6A1, CRK, GLI2, PSMB8, TBXA2R, TCP1,
ARHGAP21, WDSUB1, CHAT, RXRB, PSMB1, PAM, SERPING1, RASGRP2, APLNR, MAP4K1, SLCO4C1, RBM4, ZDHHC14, CABYR, NDN, TMEM47, PLD2, ABHD4, TWIST1, DHRS2, MDM4, MEF2A, ARPC1B, SKA1, HTR1D,
AMIGO2, PELO, PIK3R5, KLHL21, POLR1B, FNBP1L, EHD1, TBX21, PTPRJ, LTBP4, LACTB2, FAM162A, SH3BP5, ELOVL1, HEY2, SEC62, UBE2T, MTTP, FCER1G, PCSK6, ACAA1, FZD7, ACADS, CRIP2, ATP2B4,
STK39, HDC, LPCAT1, RBM25, AARS1, CSRNP1, LPXN, HLA-C, CHRM3, TRPM4, CDC27, LPP, SYNGR1, PLPP2, MLEC, ELF1, LRBA, S1PR2, PLEKHA6, TSPO, SF3B1, GPX7, EBP, PSAP, AVP,
DENND2B, SLC17A8, PLCL1, OLFML1, HDAC9, MT1M, VRK1, QKI, ELMO1, INHBC, TNFSF13B, RGS20, MTF2, BCL2L12, MS4A1, LMOD1, ZC3H3, PSTPIP1, PRELID2, NUDT18, SHPRH, CYP27A1, GRK5, OTC, LPO,
RPS6KA5, IFITM3, SLC25A1, ACSL6, HTATIP2, IL3, ADAM19, CPN1, NPL, PRPS1, H2BC4, FBXO9, LBR, SLBP, HGD, COLEC12, RIT1, KLF13, PCCA, TSPAN7, TFF2, RAD18, AGXT, NRP2, CXADR,
UBB, FGF10, IL10RA, DBN1, BCAR3, MBL2, DAP, SLC25A20, HCLS1, TRIM54, SCRN1, ITM2A, PLXNC1, VIL1, STARD13, PLAAT4, SLC25A24, RNF34, GFPT2, ALPK2, NOD1, PRICKLE2, BABAM2, DNER, SOX5,
BBS9, CUL5, TRIP12, KIFAP3, DOK4, NEFH, UGT1A10, ITGA2B, SULT1E1, RAN, DNAJC12, RGS10, MMP11, ARL4D, STEAP1, TSHZ1, TAX1BP3, NDUFA5, PSD3, ST14, UCK2, RALGDS, IRF8, SLC2A9, SLC1A4,
GLDC, PHF20, GRB14, PSMB10, FSTL1, CHAF1B, GRM6, ADH6, S100A2, ADAMTSL4, FBXL7, CLEC3B, CS, PPP1R16B, DLK2, VGLL4, CLDN10, GAD1, NTF3, CRAT, PNPLA2, DLGAP4, WNT10A, RFFL, ERF,
FBXL20, BUB3, METRN, PEX13, NUAK1, FNBP4, DEPDC1, PHLDB2, PLEK2, PRODH, MSN, RAD23B, RETSAT, FTL, SLK, RAB27B, YBX3, MKNK1, F12, S100A13, POLD4, BRD2, ABHD5, CASK, CD3D,
ZWILCH, GNAO1, OGN, SEMA5A, SIRT2, SERP1, PLEC, GOLGA4, MYBL1, MYOF, PDIA6, CCK, ADRB3, DRD2, SLFN12L, ASPHD1, ICOSLG, LRP1, EIF5A, ARHGDIA, H2AZ1, PYGM, LOXL1, ADH7, GNRHR
